meningioma cell
Homo sapiens, TISSUES (Jensen lab), knowledge channel; confidence from 1 to 5

A cell of a slow-growing tumor of the meninges, occurring most often in adults.

Identifier: BTO:0001756
Parent terms: is a brain cancer cell
Aspect: BrendaTissueOBO

Genes annotated directly (3):
- B2RA73_HUMAN: confidence 4, UniProtKB-RC
- MIA2 (MIA SH3 domain ER export factor 2): confidence 4, UniProtKB-RC
- OGA (O-GlcNAcase): confidence 4, UniProtKB-RC
